# IKZF4 (IKAROS family zinc finger 4)

Organism: Homo sapiens
Source: ChEA3 tissue library, fibroblast
Content: genes co-expressed with the factor in samples of this tissue

Co-expressed genes (300):
KRT18P45, MEAF6P1, ATP4A, MTRF1LP1, RP1-190J20.2, RPL21P24, ATP6V1G1P4, RP11-38C17.1, PTCHD3P3, RPS12P2, PIP4P1, DDX11L16, RP13-643D4.1, NFU1P2, RP3-354N19.3, PROK1, GAGE12B, RP11-231C14.4, KB-1042C11.1, KRT18P49, RNF38, CYP2D6, COX7BP2, RP5-1065J22.2, RP11-463M14.1,
RP11-472I20.6, TCF7L2, ZNF771, RP11-1099M24.8, OR7E104P, AC009474.2, SNX18P10, MRPS21P6, SLC22A10, ANKRD65, ETF1P3, CYP2A13, RP11-1012A1.7, RP11-431K24.2, KRTAP15-1, CENPBD2P, RP11-1079K10.1, IL6STP1, SNX27, PRB1, CYCSP11, OR10V2P, GPR173, CTD-2521M24.13, ATP8B5P,
ANKRD33, PRRC2C, TAS2R4, KRT18P43, RP3-406A7.3, RP11-540B6.2, PXT1, RP11-629B11.4, SMIM5, GALNT6, RPL7P13, BSND, KIAA0753, KCNK10, AC007041.2, RP11-339B9.1, NAALAD2, MTCO2P11, RP11-551L14.4, LPO, AP5S1, RP11-700P18.1, ALOX12P2, RP5-827A12.2, RP11-476B13.2,
ZNF750, TBC1D3P4, SULT1C5P, MTCYBP13, SLC52A3, CYB5R2, MYO1H, RP11-479F13.1, MIOX, RP11-485M7.1, DLG5, ZNF827, ZNF280C, RP13-15M17.1, RP11-179H18.5, MIPEPP1, ARHGAP32, IL12RB1, CTD-2583A14.10, MTND2P9, GAPDHP23, B3GALNT1P1, PRR29, OR7E13P, RBM22,
FMNL1, ZNF438, DTWD2, NCOA6, DNAJB7, ALMS1P1, RPS23P8, AC009950.1, SPTB, GPR141, SNX24, RPL37P2, GLRA2, RPL21P136, RP11-803B1.2, AC007618.3, UTP3, GNRHR, NACAD, DKC1, ASZ1, KAT6A, TMEM169, PLEKHG2, AKAP8,
ZSCAN23, CTB-20D2.1, RPS5P2, AC019097.7, FAM197Y9, AURKAP1, ARPC3P1, LARP1, RP11-415D17.1, RP4-654H19.2, KB-1247B1.1, TPO, DNAJC1, AGAP1, NPFFR1, RP11-531F16.3, SLC35E1, ATXN2, AC068724.1, GFRA3, SLIRP-OT1, CFAP44, CTD-3148I10.9, AC156455.2, RP11-481A20.10,
CTD-2369P2.12, PGBD1, KIAA1549, RP11-613F7.1, RP11-583F2.1, RP11-366L18.1, PHB1P2, NOS2P3, RP11-570P14.1, KANK3, VDAC1P11, GPAT2, RP11-303G3.6, SPDYE17, RAD50, LHFPL5, BNIP3P15, RP11-730A19.7, SHISA6, EEF1A1P21, CARNS1, DUXAP7, RP11-1348G14.1, POGZ, RP11-231P20.2,
RTL5, C9orf57, C1QTNF3-AMACR, RPL23AP86, ESR2, TDRD9, HIP1, RP11-347H15.5, FRMPD3, BNIP3P40, ABHD1, PITX2, ZNF415P1, SNRPBP1, PHACTR4, STX8P1, FAM25C, AC105339.1, TMIE, FAM74A4, RPL12P47, RBKS, MYL10, RP3-455J7.3, P2RX7,
CLEC7A, CBL, IGF1R, RP11-112N23.1, FAM135B, ABCC13, PLEKHH2, ACTBP6, ZBTB45P1, ARX, RTL1, NUP214, GATAD2B, RP11-606M12.1, RP11-848P1.9, FAAP24, RAB41, ZDHHC14, PSPN, HLA-DQB2, BRD3OS, CTA-242H14.1, RP11-271C24.3, RPS7P14, IKZF2,
MAP2K4, FAM133CP, OR2A9P, ZC3H7A, DYNC2I1, P2RX3, NPIPB11, FXN, PCGF2, HNRNPA3P4, CARD14, INGX, ZC3H13, RFX7, RASSF6, RBM25, HMCN2, HSPD1P18, RPL10P14, SLC2A3P1, RP11-749H20.3, GABBR1, NLRC5, DLEC1, PCYT1B,
ZNF532, MST1L, RP11-136C24.3, SH2D6, RP11-100G15.7, MLXIP, GGNBP2, TMEM78, DDX11L10, ATP6V0A2, YBX1P2, H2BP1, AC125634.1, PRDM15, RPL29P2, RP11-102M11.1, OPRD1, ZFRP1, RP11-98J23.2, SPMIP5, C3orf52, QTGAL, HDIP1, GKN1, EPPIN,
KCNE3, NEURL2, RP11-182J1.14, RP11-219I21.1, KLRC1, AGGF1P6, CAPN12, ST13P11, AF165138.7, POM121C, RPL23AP80, DNAJA1P6, CTD-3057O21.1, FMO6P, SRARP, ZNF784, CBX3P3, HMGN1P8, NR1I3, LSM14A, TMEM150C, TRPM6, SYNGAP1, RP11-532F6.2, ANO3
